ZNF501 (zinc finger protein 501)
Homo sapiens, ChEA3 tissue library, prostate

Content: genes co-expressed with the factor in samples of this tissue

Co-expressed genes (300):
ESPNL UCN RP11-694I15.7 FTOP1 LYG1 ASPRV1 ADGRF3 PJVK CLEC4F CCR3 XXCOS-LUCA11.5 RFX8 CXCR2P1 TMEM81 ECEL1 UBE2FP1 OXER1 ZNF502 OR7E91P M1AP NONOP2 ZPBP2 CIMIP2C RP11-724O16.1 RP11-111H13.1
FCF1P2 POMC TACR1 NLRC4 RPSAP18 NDUFAF4P3 GJC2 ANKRD53 CDK15 GPR55 HOXD4 CATSPERE RP11-488L18.3 HOXD1 KLHDC8A KCNK2 AC093162.5 AC013264.1 MAP3K19 HOXD3 VAX2 TNFAIP6 ABCG5 FCRLA AC097359.2
SNX25P1 AXDND1 SLC23A3 MATN3 FAHD2CP AC006011.4 MAP10 NRADDP KRT8P15 ICOS GCKR SNTG2 SPATA31H1 TMEM198 RP11-401N16.2 ARHGEF33 TTC32 DNAJC19P5 MED28P3 ACVR1C RP11-562I5.1 RP11-565J7.1 MCEE MIX23P3 MRPS18AP1
AC006461.2 AC109829.1 AC105402.3 AC008074.5 AC108463.2 MTND5P25 WDSUB1 CPO HMGB1P31 RP11-365O16.5 RP13-512J5.1 RPL18AP7 DRC1 NXPH2 MTATP6P26 CATSPERT LCE5A NHLH1 RPL15P3 SLC22A14 FMO3 CTD-2248H3.1 CCR5 RBM44 RP11-690I21.1
CAMKMT AC016700.6 SLAMF1 RBM45 RP11-562I5.2 GPR75-ASB3 CCRL2 PRLH C2orf15 AC073415.2 CTLA4 SPMIP3 CCR2 SLC6A1 ERFE SIX2 AP000705.8 FAM228A OR2L13 ECEL1P2 MTCO1P17 RPL23AP36 HYAL1 RP11-366M4.11 AC105402.2
RP11-290P14.2 ZCWPW2 DOK1 RUFY4 FAM78B TMEM169 FUCA1P1 CHCHD2P5 COL6A6 MTND3P2 MTATP6P16 RP11-29H23.6 AC110299.5 AC094019.4 CRYBA2 MTND5P24 MTATP6P17 RP11-395P16.1 RMDN2 ZMYND10 SNORC EMX1 MTND5P27 RP11-349N19.2 RP11-739N20.3
MTND4P23 TPMTP2 AGPS-DT AC121251.1 MTND5P35 HMGB1P3 RDH8 MTCO2P16 AC007279.2 RDH14 RP11-585F1.6 AC140076.1 TRIM67 FASLG RP11-426K3.1 ASS1P2 AL513523.1 AL513523.2 TNN RP11-479F13.1 MTCO1P21 COX6CP14 PFN4 AC074117.13 RP11-195C7.3
PDCL3P6 LYG2 RP11-586E1.1 ERICH2 MTND5P14 RP11-348H3.2 AC011742.3 AC073410.1 AC097523.1 AC006994.3 RP11-456P18.2 RP11-565P22.6 ARPC3P2 HMGB1P27 DCLK3 RP11-287D1.3 DMRTC2 RGS18 PP2D1 RPL39P18 EEF1B2P7 POLHP1 DUTP6 CD207 ADCY10
AC125238.3 RPSAP26 MTCO2P17 AC064836.3 PHB1P11 DPPA2P2 RPSAP22 AC009336.19 DUSP5P1 CFAP65 HSD17B7P1 SMARCE1P6 IL18RAP FAM177B MPZ MTCO3P17 AC009303.3 PPP2R2DP1 AC092798.2 SPINK8 ABCG8 PGAM1P4 TMEM89 CTA-253N17.1 MTND4P26
AC013267.1 HNRNPA1P59 MTCO3P43 RP11-1029M24.4 CDKL4 ZNF670 FAM194C OR2W3 RP5-1087E8.2 TMEM37 CTA-215D11.4 CCR9 AC090945.1 CMTM8 IQCF1 VSX1 ORMDL1 MTND5P28 TSNAX-DISC1 RPSAP16 CACNA1E VIT CCR1 GPR45 AC092664.1
MTND5P18 RPL21P32 MTND3P17 NTSR2 AC017028.1 OSGEPL1 AC090958.5 HAPLN2 NECAP1P2 MFSD2B MORN2 SH2D1B RP13-1056D16.2 AC073069.2 SEC13P1 SAP18P3 MKRN2OS MYL6BP1 GS1-304P7.2 RP11-27M5.1 COLQ LEFTY1 NHLH2 METAP1D RP11-537E18.1
ZC3H11B FBLN7 ATP5MC2P3 LZTFL1 RP11-46A10.8 ERO1B RP11-173A6.2 AC090958.1 RPL34P6 KCNK12 BOLA2P2 GPA33 RP11-466F5.4 CROCC2 RXRG CX3CR1 HSD3BP2 RP11-341N2.5 RPS21P1 DNAJC27 CD247 C2orf76 RPL23AP24 RP11-488L18.6 BTNL10P
